gamete generation
Danio rerio, Gene Ontology annotations

The generation and maintenance of gametes in a multicellular organism. A gamete is a haploid reproductive cell.

Identifier: GO:0007276
Parent terms: is a multicellular organismal reproductive process; part of sexual reproduction
Child terms with annotated genes: germ cell development (87); female gamete generation (47); primordial germ cell migration (14); germ cell proliferation (1); male gamete generation (88)
Aspect: biological process
Evidence codes: IBA biological aspect of ancestor; IEA electronic annotation; IMP mutant phenotype; ISS sequence or structural similarity

Genes annotated directly (8):
- piwil1 (piwi-like RNA-mediated gene silencing 1): involved in, IMP PMID:17418787
- spina (spindlin a): involved in, IEA
- ddx3xb (DEAD-box helicase 3 X-linked b): involved in, IBA
- spata22 (spermatogenesis associated 22): involved in, IEA
- piwil2 (piwi-like RNA-mediated gene silencing 2): involved in, IMP PMID:18833190
- zmp:0000000521 (zmp:0000000521): involved in, IEA
- ddx3xa (DEAD-box helicase 3 X-linked a): involved in, IBA
- ythdf2 (YTH N6-methyladenosine RNA binding protein F2): involved in, ISS

Further genes annotated to more specific terms (139):
cdyl tex15 agfg1b sass6 vrk1 zp3d.2 abhd2a dctn2 igf2bp3 tdgf1 topaz1 star pum1 stat3 meig1 agfg1a tdrd7a zar1 cep131 sycp1 pum3 mei4 smc1b bag6l pld6
buc yif1b tdrd7b e2f5 dcaf13 abhd2b cibar1 dnah3 tdrd15 fsta rfx2 mettl14 dazap1 fxr1 adgb ythdc2 hormad1 drc9 kdm6a dmrt1 cdk21 ca15b mettl3 slmapb kif5ba
prdm9 dnd1 nemp2 mea1 fshb stau2 kif26ab hsf5 vtg2 ttk nemp1 m1ap igf1rb tp53 ambra1b ddx5 zp3a.1 gsdf nanos1 bmpr2a larp7 tpgs1 ttc21a lepr vip
ttc12 ndc80 spire2 cftr dnaaf1 blm meioc cfap61 cdh1 trip13 rgs14a cfap20 alkbh5 cyp11a1.2 ccdc136b spata6 stk33 rnf8 zfyve26 katnal1 brca2 grip2a mlh1 kif5bb ropn1l
zp3.2 cfap65 tdrd12 pafah1b3 lgr4 zp3.1 zp3c nanos3 tdrd5 henmt1 tdrd6a armc2 tex14 paqr7b igf3 xrn2 si:ch211-225h24.2 tdrd1 slc71a1-1 spire1a prmt7 ift20 dzip1 ttll3 cfap157
cfap43 stau1 stm lhb cfap206 dnah12 dazl tdrd9 spmap2 stk31 ddx4 kdm6al ttll1 tdrd6b
